Organism: Homo sapiens
Source: miEAA, NPInter mature

microRNAs (15):
- hsa-miR-141-3p
- hsa-miR-190a-5p
- hsa-miR-190b-5p
- hsa-miR-19b-1-5p
- hsa-miR-200a-5p
- hsa-miR-300
- hsa-miR-320b
- hsa-miR-320c
- hsa-miR-320d
- hsa-miR-369-3p
- hsa-miR-382-5p
- hsa-miR-4429
- hsa-miR-454-3p
- hsa-miR-455-3p
- hsa-miR-520f-3p

microRNA set: NONHSAG037173
